ML163 Analog
Homo sapiens, Probes & Drugs

Targets (4):
- KMT2A (lysine methyltransferase 2A): biochemical pActivity 4.4
- RAB9A (RAB9A, member RAS oncogene family): biochemical pActivity 6.4
- MEN1 (menin 1): biochemical pActivity 4.4
- NPC1 (NPC intracellular cholesterol transporter 1): biochemical pActivity 6.0
